GO term: regulation of synapse assembly
Species: Xenopus laevis
Database: Gene Ontology annotations
Description: Any process that modulates the frequency, rate or extent of synapse assembly, the aggregation, arrangement and bonding together of a set of components to form a synapse.
Identifier: GO:0051963
Synonyms: regulation of synapse biogenesis; regulation of synaptogenesis
Parent terms: is a regulation of synapse organization; is a regulation of cell junction assembly
Regulates: regulates synapse assembly
Child terms with annotated genes: positive regulation of synapse assembly (2)
Aspect: biological process
Evidence codes: IEA electronic annotation

Genes annotated directly (1):
- grid2.S (glutamate receptor, ionotropic, delta 2 S homeolog): acts upstream of or within, IEA

Further genes annotated to more specific terms (2):
- ephb1.S (EPH receptor B1 S homeolog)
- srpx2.L (sushi-repeat containing protein X-linked 2 L homeolog)
